Organism: Homo sapiens
Source: Harmonizome
gene-cellular compartment co-occurrence scores from text-mining biomedical abstracts

dsrna viral genome: DDX19B, RNASEH2A
  A viral genome composed of double stranded RNA. (Gene Ontology, GO_0019023)
dendritic spine neck: ITPKA, TH, TAC1
  Part of the dendritic spine that connects the dendritic shaft to the head of the dendritic spine. (Gene Ontology, GO_0044326)
pdx1-pbx1b-mrg1 complex: MEIS2, CELA1
  A protein complex that contains the homeodomain proteins PDX1, PBX1b and MRG1 (MEIS2) and is involved in the transcriptional regulation of pancreatic acinar cell-specific genes. (Gene Ontology, GO_0034978)
etioplast membrane: DECR1, LATS1, PPOX, YME1L1, GSR
  Either of the lipid bilayers that surround a etioplast and form the etioplast envelope. (Gene Ontology, GO_0034426)
acetylcholine-gated channel complex: MMP10, CHRNA4
  A homo- or hetero-pentameric protein complex that forms a transmembrane channel through which ions may pass in response to acetylcholine binding. (Gene Ontology, GO_0005892)
homodimeric serine palmitoyltransferase complex: SPTLC2
  A homodimeric complex which transfers a palmitoyl group onto serine, forming 3-dehydro-D-sphinganine. (Gene Ontology, GO_0002179)
caveolar macromolecular signaling complex: CAV3, ADCY2
  A complex composed of proteins required for beta adrenergic receptor activation of protein kinase A. It includes the Cav 12. subunit of L-type calcium channel, protein kinase A regulatory subunit 2(PKAR2), adenyl cyclase, beta-adrenergic receptor, G-alpha-S, protein phosphatase 2A (PP2A) and caveolin 3 (CAV3). (Gene Ontology, GO_0002095)
acetyl-coa decarbonylase/synthase-carbon monoxide dehydrogenase complex: FES, CENPS, ATP5PO, PFN2, CDH2, MB
  A multifunctional enzyme complex composed of five different polypeptides that catalyzes the decarbonylation of acetyl-CoA, cleaves the C-C and C-S bonds in the acetyl moiety of acetyl-CoA, oxidizes the carbonyl group to CO2 and transfers the methyl group to tetrahydrosarcinapterin. These reactions are important for methanogenesis. (Gene Ontology, GO_0044672)
endospore coat: COX5A, CP, LYZ
  The layer in a bacterial endospore that lies under the exosporium, and is impermeable to many toxic molecules. The coat may also contain enzymes that are involved in endospore germination. (Gene Ontology, GO_0043593)
pseudopodium membrane: EZR
  The portion of the plasma membrane surrounding a pseudopodium. (Gene Ontology, GO_0031260)
basal pole of neuron: CTSD
  Portion of a neuron cell soma closest to the point where the basilar dendrite emerges. (Gene Ontology, GO_0044226)
polkadots: BCL10
  A punctate, filamentous structure composed of Bcl10 that appears in the cytoplasm of T-cells shortly after T-cell receptor stimulation. Polkadots stands for Punctate Oligomeric Killing and Activating DOmains Transducing Signals. (Gene Ontology, GO_0002096)
cell trailing edge membrane: CXCL12, HSP90AA1, TF
  The portion of the plasma membrane surrounding the trailing edge of a motile cell. (Gene Ontology, GO_0031257)
carbamoyl-phosphate synthase complex: ARG2, EIF5A
  A protein complex that catalyzes the formation of carbamoyl phosphate; comprises a small subunit that binds and cleaves glutamine, and a large subunit that accepts the ammonia group cleaved from glutamine, binds all of the remaining substrates and effectors, and carries out all of the other catalytic events. (Gene Ontology, GO_0005951)
segmented viral genome: NUPR1, HSP90AA1, HSPA4
  A viral genome that is divided into two or more physically separate molecules of nucleic acid and packaged into a single virion. (Gene Ontology, GO_0019017)
porous cell septum: SEC11A, CBS
  A septum or cross wall which does not entirely span the space between two portions of cell wall and may contain a specialized central pore structure. A porous septum allows the movement of organelles and/or cytoplasm between compartments. (Gene Ontology, GO_0000934)
dense nuclear body: SREBF2, SRSF2, TSPO
  A location in the host cell nucleus where viral proteins colocalize late in infection prior to the onset of viral DNA synthesis. More than one site can be present simultaneously. (Gene Ontology, GO_0046818)
filiform apparatus: FER, AGPS, MYB, PPP1R12A, TUBA1A
  A complex of cell wall invaginations in a synergid cell, similar to those in transfer cells. (Gene Ontology, GO_0043680)
viral intermediate capsid: SEMG1, IL17A, LYZ, CD79A
  The intermediate layer of a triple concentric icosahedral capsid. Intermediate capsids are part of reoviridae virions. (Gene Ontology, GO_0039626)
leucosome: POMC
  A tissue-specific, membrane-bounded cytoplasmic organelle within which uric acid and/or purines crystalize in reflective stacks. Leucosomes are synthesized in leucophore cells and have a whitish cast. (Gene Ontology, GO_0043699)
mannosome: DAO, HSPA4
  A specialised tubular organelle, assembled in hexagonal bundles within an external membrane. Mannosomes are specific to molluscs and are thought to be involved in a general stress reaction. (Gene Ontology, GO_0042580)
chromosome segregation-directing complex: DNM2, ARPP21, MDH2, MDH1, LYZ, CAT
  A trimeric protein complex which in E. coli is composed of the subunits MreB, MreC and MreD. The complex directs longitudinal cell wall synthesis, maintaining cell morphology. (Gene Ontology, GO_0043913)
rhoptry membrane: CSN1S1
  The lipid bilayer surrounding a rhoptry. (Gene Ontology, GO_0033016)
polytene chromosome interband: BRWD1, SMARCA4, HSPA4, H3-7, H3-3B, H3-3A
  A stretch of less tightly packed chromatin along the polytene chromosome, found between bands. (Gene Ontology, GO_0005705)
beta-galactosidase complex: CTSA, NEU1, GLB1, M6PR
  A protein complex that possesses beta-galactosidase activity, i.e. catalyzes the hydrolysis of terminal non-reducing beta-D-galactose residues in beta-D-galactosides. In E. coli, the complex is a homotetramer; dimeric and hexameric beta-galactosidase complexes have been observed in other species. (Gene Ontology, GO_0009341)
chloroplast starch grain: PYGB, PYGL, PYGM
  Plant storage body for amylose and amylopectin, 1-100um in diameter, and located in chloroplasts. Also contains small amounts of enzymes, amino acids, lipids and nucleic acids. The shape of the grain varies widely amongst species, but is often spherical or disk-shaped. (Gene Ontology, GO_0009569)
outer mucus layer: MUC2, BEST2, CFB, TLR5, CFTR
  The outer of two mucus layers secreted by epithelial cells in the colon; the outer mucus layer is loosely packed and can be colonized by bacteria. (Gene Ontology, GO_0070703)
gas vesicle shell: SST
  The proteinaceous structure surrounding a gas vesicle. (Gene Ontology, GO_0033172)
rhabdomere membrane: MADD, ESCO2, TP63, RHO, AMPH, ACP3
  The portion of the plasma membrane surrounding the rhabdomere. (Gene Ontology, GO_0033583)
cytoplasmic origin of replication recognition complex: ITM2B, BACE1, PRTN3, MPO
  A multisubunit complex that is located at the replication origins of a chromosome in the cytoplasm. (Gene Ontology, GO_0000809)

Collection: COMPARTMENTS Text-mining Protein Localization Evidence Scores
